Organism: Homo sapiens
Source: miEAA, GO Annotations indirect mature

microRNAs (501):
hsa-miR-6738-3p, hsa-miR-3184-3p, hsa-miR-136-5p, hsa-miR-8089, hsa-miR-6783-3p, hsa-miR-320a-3p, hsa-miR-770-5p, hsa-miR-3689c, hsa-miR-548j-3p, hsa-miR-153-5p, hsa-miR-3942-3p, hsa-miR-548am-3p, hsa-miR-302c-3p, hsa-miR-4724-3p, hsa-miR-7108-3p, hsa-miR-6746-5p, hsa-let-7f-5p, hsa-miR-4764-3p, hsa-miR-6778-3p, hsa-miR-328-3p, hsa-miR-4768-3p, hsa-miR-499b-3p, hsa-miR-3150b-3p, hsa-miR-548l, hsa-miR-194-3p,
hsa-miR-7155-5p, hsa-miR-4485-5p, hsa-miR-6787-3p, hsa-miR-4258, hsa-miR-485-5p, hsa-miR-6807-5p, hsa-miR-4437, hsa-miR-6129, hsa-miR-1343-3p, hsa-miR-3152-5p, hsa-miR-30c-5p, hsa-miR-4537, hsa-miR-559, hsa-miR-675-5p, hsa-miR-890, hsa-miR-221-5p, hsa-let-7c-5p, hsa-miR-193b-5p, hsa-miR-409-3p, hsa-miR-3612, hsa-miR-548aj-3p, hsa-miR-6758-5p, hsa-miR-129-5p, hsa-miR-8054, hsa-miR-887-5p,
hsa-miR-6513-3p, hsa-miR-302b-5p, hsa-miR-6829-3p, hsa-miR-3155b, hsa-miR-548ad-5p, hsa-miR-671-3p, hsa-miR-4524b-3p, hsa-miR-875-5p, hsa-miR-6840-3p, hsa-miR-2110, hsa-miR-4784, hsa-miR-3163, hsa-miR-606, hsa-miR-6516-5p, hsa-miR-548as-5p, hsa-miR-4638-5p, hsa-miR-6847-3p, hsa-miR-3127-3p, hsa-miR-26b-5p, hsa-miR-548s, hsa-miR-5680, hsa-miR-3120-5p, hsa-miR-548bb-3p, hsa-miR-124-3p, hsa-miR-548ap-3p,
hsa-miR-548ay-3p, hsa-miR-499a-3p, hsa-miR-4271, hsa-miR-335-5p, hsa-miR-520e-3p, hsa-miR-4451, hsa-miR-31-5p, hsa-miR-4747-5p, hsa-miR-6752-3p, hsa-miR-96-5p, hsa-miR-196b-5p, hsa-miR-6739-5p, hsa-let-7a-5p, hsa-miR-548ae-3p, hsa-miR-3679-3p, hsa-miR-93-5p, hsa-miR-4704-5p, hsa-miR-564, hsa-miR-20a-3p, hsa-miR-33a-3p, hsa-miR-1245a, hsa-miR-548ay-5p, hsa-miR-4758-5p, hsa-miR-7151-3p, hsa-miR-4739,
hsa-miR-5589-5p, hsa-miR-4481, hsa-miR-1264, hsa-miR-98-5p, hsa-let-7g-5p, hsa-miR-4745-5p, hsa-miR-548ae-5p, hsa-miR-765, hsa-miR-4534, hsa-miR-4725-3p, hsa-miR-548z, hsa-miR-26a-5p, hsa-miR-370-3p, hsa-miR-4726-3p, hsa-miR-6856-5p, hsa-miR-3611, hsa-miR-5681a, hsa-miR-6793-3p, hsa-miR-3146, hsa-miR-6825-5p, hsa-miR-6128, hsa-miR-6779-5p, hsa-miR-562, hsa-miR-3925-3p, hsa-miR-302d-5p,
hsa-miR-548y, hsa-miR-5193, hsa-miR-1247-3p, hsa-miR-214-5p, hsa-miR-196a-3p, hsa-miR-6727-3p, hsa-miR-3190-3p, hsa-miR-103a-3p, hsa-miR-31-3p, hsa-miR-3199, hsa-miR-548o-5p, hsa-miR-520g-3p, hsa-miR-4270, hsa-miR-519e-5p, hsa-miR-6852-3p, hsa-miR-6826-3p, hsa-miR-378g, hsa-miR-548p, hsa-let-7d-5p, hsa-miR-550a-3-5p, hsa-miR-652-3p, hsa-miR-544a, hsa-miR-4478, hsa-miR-186-5p, hsa-miR-4695-3p,
hsa-miR-891a-3p, hsa-miR-6130, hsa-miR-640, hsa-miR-548d-3p, hsa-miR-4524a-3p, hsa-miR-329-3p, hsa-miR-769-5p, hsa-miR-9500, hsa-miR-4707-3p, hsa-miR-548b-5p, hsa-miR-4725-5p, hsa-miR-5587-5p, hsa-miR-4763-3p, hsa-miR-133a-3p, hsa-miR-302a-3p, hsa-miR-875-3p, hsa-miR-6747-3p, hsa-miR-143-5p, hsa-miR-8055, hsa-miR-8052, hsa-miR-6878-5p, hsa-miR-24-3p, hsa-miR-6775-3p, hsa-miR-4480, hsa-miR-206,
hsa-miR-5693, hsa-miR-4649-3p, hsa-miR-520h, hsa-miR-3909, hsa-miR-211-3p, hsa-miR-6881-3p, hsa-miR-6764-5p, hsa-miR-6801-5p, hsa-miR-7705, hsa-miR-6077, hsa-miR-3187-5p, hsa-miR-1915-3p, hsa-miR-6884-5p, hsa-miR-6131, hsa-miR-203b-3p, hsa-miR-4279, hsa-miR-1236-3p, hsa-miR-30a-3p, hsa-miR-6767-3p, hsa-miR-4284, hsa-miR-6883-5p, hsa-miR-371b-5p, hsa-miR-92a-3p, hsa-miR-548bb-5p, hsa-miR-4701-3p,
hsa-miR-3926, hsa-miR-548w, hsa-miR-6868-5p, hsa-miR-548c-5p, hsa-miR-548h-3p, hsa-miR-6742-3p, hsa-miR-4438, hsa-miR-8073, hsa-miR-548h-5p, hsa-miR-7160-5p, hsa-miR-3689b-3p, hsa-miR-5692c, hsa-miR-1271-5p, hsa-miR-548as-3p, hsa-miR-4769-3p, hsa-miR-6785-5p, hsa-miR-3652, hsa-miR-372-3p, hsa-miR-374a-5p, hsa-miR-548k, hsa-miR-5189-5p, hsa-miR-4736, hsa-miR-4257, hsa-miR-3667-3p, hsa-miR-6722-5p,
hsa-miR-1207-5p, hsa-miR-29a-3p, hsa-miR-1276, hsa-miR-4793-5p, hsa-miR-339-5p, hsa-miR-3672, hsa-miR-548d-5p, hsa-miR-17-5p, hsa-miR-1281, hsa-miR-382-5p, hsa-miR-190a-3p, hsa-miR-4477a, hsa-miR-548j-5p, hsa-miR-3155a, hsa-miR-4781-3p, hsa-miR-612, hsa-miR-4516, hsa-miR-1307-3p, hsa-miR-6860, hsa-miR-18a-3p, hsa-miR-4659a-5p, hsa-miR-6780b-3p, hsa-let-7i-5p, hsa-miR-383-3p, hsa-miR-3646,
hsa-miR-6831-5p, hsa-miR-4294, hsa-miR-548x-3p, hsa-miR-4458, hsa-miR-877-3p, hsa-miR-3188, hsa-miR-760, hsa-miR-548aq-3p, hsa-miR-6855-5p, hsa-miR-548aa, hsa-miR-6133, hsa-miR-4430, hsa-miR-6726-3p, hsa-miR-548i, hsa-miR-671-5p, hsa-miR-4306, hsa-miR-4434, hsa-miR-372-5p, hsa-miR-939-3p, hsa-miR-6771-5p, hsa-miR-4674, hsa-miR-548ar-5p, hsa-miR-5703, hsa-miR-6127, hsa-miR-6852-5p,
hsa-miR-6864-3p, hsa-miR-541-5p, hsa-miR-5699-3p, hsa-miR-3663-5p, hsa-miR-6769a-3p, hsa-miR-526b-3p, hsa-let-7b-5p, hsa-miR-30a-5p, hsa-miR-6810-3p, hsa-miR-520d-3p, hsa-miR-520a-3p, hsa-miR-1262, hsa-miR-548n, hsa-miR-3689a-3p, hsa-miR-219b-3p, hsa-miR-6893-3p, hsa-miR-1225-3p, hsa-miR-4667-5p, hsa-miR-6512-3p, hsa-miR-548t-3p, hsa-miR-92b-3p, hsa-miR-6776-5p, hsa-miR-4698, hsa-miR-4312, hsa-miR-646,
hsa-miR-4722-3p, hsa-miR-548ak, hsa-miR-30c-2-3p, hsa-miR-7-5p, hsa-miR-8062, hsa-miR-4320, hsa-miR-9-5p, hsa-miR-7856-5p, hsa-miR-616-5p, hsa-miR-1297, hsa-miR-4756-5p, hsa-miR-186-3p, hsa-miR-3153, hsa-miR-5695, hsa-miR-4441, hsa-miR-6888-3p, hsa-miR-6511a-5p, hsa-miR-3944-5p, hsa-miR-6720-5p, hsa-miR-1249-3p, hsa-miR-4510, hsa-miR-379-5p, hsa-miR-106b-5p, hsa-miR-365a-5p, hsa-miR-193b-3p,
hsa-miR-6760-3p, hsa-miR-4786-5p, hsa-miR-508-5p, hsa-miR-302d-3p, hsa-miR-4421, hsa-miR-3175, hsa-miR-30e-5p, hsa-miR-1285-3p, hsa-miR-4465, hsa-miR-4500, hsa-miR-3691-3p, hsa-miR-371a-5p, hsa-miR-4469, hsa-miR-10a-5p, hsa-miR-7977, hsa-miR-5583-5p, hsa-miR-4795-3p, hsa-miR-16-5p, hsa-miR-4423-5p, hsa-miR-6782-3p, hsa-miR-520c-3p, hsa-miR-6514-3p, hsa-miR-548aq-5p, hsa-miR-512-3p, hsa-miR-1910-3p,
hsa-miR-1273h-5p, hsa-miR-3927-3p, hsa-miR-455-3p, hsa-miR-1266-5p, hsa-miR-8485, hsa-miR-6890-3p, hsa-miR-208a-3p, hsa-miR-10b-5p, hsa-miR-6070, hsa-miR-548ap-5p, hsa-miR-504-5p, hsa-miR-1257, hsa-miR-302e, hsa-miR-6733-5p, hsa-miR-222-3p, hsa-miR-210-5p, hsa-miR-450a-5p, hsa-miR-4252, hsa-miR-6788-5p, hsa-miR-4659b-5p, hsa-miR-1277-5p, hsa-miR-1229-3p, hsa-let-7e-5p, hsa-miR-96-3p, hsa-miR-365b-5p,
hsa-miR-369-3p, hsa-miR-1827, hsa-miR-744-3p, hsa-miR-6799-5p, hsa-miR-155-5p, hsa-miR-3129-3p, hsa-miR-759, hsa-miR-6817-5p, hsa-miR-6754-5p, hsa-miR-613, hsa-miR-4446-5p, hsa-miR-8079, hsa-miR-6501-5p, hsa-miR-548au-5p, hsa-miR-548av-5p, hsa-miR-4731-5p, hsa-miR-6514-5p, hsa-miR-4644, hsa-miR-650, hsa-miR-5094, hsa-miR-182-5p, hsa-miR-3190-5p, hsa-miR-802, hsa-miR-149-3p, hsa-miR-1976,
hsa-miR-6849-3p, hsa-miR-202-3p, hsa-miR-191-3p, hsa-miR-550a-5p, hsa-miR-3170, hsa-miR-5011-5p, hsa-miR-484, hsa-miR-4700-5p, hsa-miR-3174, hsa-miR-6749-3p, hsa-miR-192-5p, hsa-miR-5196-5p, hsa-miR-218-5p, hsa-miR-1304-3p, hsa-miR-302b-3p, hsa-miR-548am-5p, hsa-miR-377-5p, hsa-miR-1238-5p, hsa-miR-5586-3p, hsa-miR-4797-5p, hsa-miR-6734-3p, hsa-miR-6756-3p, hsa-miR-6780b-5p, hsa-miR-6859-5p, hsa-miR-215-5p,
hsa-miR-542-3p, hsa-miR-3135b, hsa-miR-6741-3p, hsa-miR-515-5p, hsa-miR-548a-5p, hsa-miR-4645-3p, hsa-miR-296-3p, hsa-miR-4634, hsa-miR-6780a-5p, hsa-miR-4466, hsa-miR-548ab, hsa-miR-19a-3p, hsa-miR-6499-3p, hsa-miR-3690, hsa-miR-19b-3p, hsa-miR-590-3p, hsa-miR-665, hsa-miR-30b-3p, hsa-miR-4728-5p, hsa-miR-4254, hsa-miR-4772-3p, hsa-miR-548ah-3p, hsa-miR-20a-5p, hsa-miR-133b, hsa-miR-3125,
hsa-miR-6847-5p, hsa-miR-374b-5p, hsa-miR-4518, hsa-miR-362-3p, hsa-miR-4261, hsa-miR-1271-3p, hsa-miR-1291, hsa-miR-6858-3p, hsa-miR-30c-1-3p, hsa-miR-548ac, hsa-miR-150-5p, hsa-miR-661, hsa-miR-3916, hsa-miR-6736-5p, hsa-miR-520b-3p, hsa-miR-1321, hsa-miR-6882-5p, hsa-miR-3144-3p, hsa-miR-373-5p, hsa-miR-5690, hsa-miR-6851-3p, hsa-miR-106a-5p, hsa-miR-454-5p, hsa-miR-30b-5p, hsa-miR-185-5p,
hsa-miR-302f, hsa-miR-5692b, hsa-miR-548at-3p, hsa-miR-766-3p, hsa-miR-4433a-3p, hsa-miR-6757-5p, hsa-miR-6811-3p, hsa-miR-20b-5p, hsa-miR-6791-3p, hsa-miR-7106-5p, hsa-miR-8082, hsa-miR-6838-3p, hsa-miR-5697, hsa-miR-4774-3p, hsa-miR-6507-5p, hsa-miR-3929, hsa-miR-3529-5p, hsa-miR-4779, hsa-miR-7150, hsa-miR-3664-5p, hsa-miR-6801-3p, hsa-miR-4765, hsa-miR-373-3p, hsa-miR-1-3p, hsa-miR-519d-3p,
hsa-miR-483-3p

microRNA set: 3'-5'-RNA exonuclease activity (GO:0000175)
